# AHBP-1B (AT5G06950)

Organism: Arabidopsis thaliana
Source: AGRIS AtRegNet

Confirmed direct targets, activated, PMID 10659709 (1):
- PR1 (pathogenesis-related protein 1)
